# hsa-miR-4326

Organism: Homo sapiens
Source: DIANA-TarBase v9

Targets supported by CLASH (2):
CLTC, TMEM120B

Targets supported by HITS-CLIP (543):
AARSD1, ABCB6, ABCF1, ACOT7, ACTN1, ADGRA3, ADGRB1, ADGRF5, ADNP2, ADRB2, AFF4, AGGF1, AHCTF1, AKAP11, AKAP13, ALCAM, ALG2, AMOTL1, ANKIB1, ANKRD17, ANTXR1, ANTXR2, AOPEP, APBA2, APC,
APEX1, API5, APOL2, AQP4, AQR, ARF1, ARHGAP29, ARHGAP35, ARHGAP5, ARHGEF25, ARL1, ARL8B, ARMC1, ARMH3, ARRDC3, ASCC2, ASNS, ATG101, ATL3, ATP1A1, ATP6V1A, ATP6V1G2-DDX39B, ATP9A, ATRNL1, ATXN1,
BAZ2A, BCR, BEX4, BLOC1S5-TXNDC5, BLTP2, BMS1, BPNT1, C2CD2, C3orf70, CALHM5, CALR, CALU, CAP1, CCDC6, CDC40, CDK12, CDK14, CDK16, CELSR2, CEP350, CERK, CERS6, CHD1, CHD9, CHERP,
CHIC1, CLCN6, CLPTM1, CNDP2, CNTN2, COL4A2, COQ9, CPSF1, CRCP, CREB3L2, CRISPLD2, CRYM, CS, CSNK1G3, CTBP2, CTCF, CUL1, DCAF6, DCTN3, DDR1, DDX39B, DDX3X, DDX46, DEK, DENND3,
DENND4C, DENR, DGCR2, DGKG, DHRSX, DHX9, DIS3L, DISC1, DLC1, DLG2, DMD, DNAJC16, DNAJC5, DOCK10, DOCK7, DPH7, DPP8, DUSP5, DYNC1H1, DYNLT2B, EAF1, ECPAS, EDEM1, EFR3A, EHD2,
EIF1B, EIF4E3, EIF4G1, EIF5B, ELOVL5, EML2, EML6, ENAH, ENSG00000124593, ENSG00000141979, ENSG00000249319, ENSG00000267261, ENSG00000272741, ENSG00000273167, ENSG00000276418, ENSG00000280571, ENSG00000284820, ENSG00000284946, ENSG00000285000, ENSG00000285130, ENSG00000285238, EP400, EPAS1, EPB41L2, ERF,
ERG28, ESYT1, ETS1, F3, FAM168A, FAM171B, FAM184A, FARP2, FBL, FBP1, FBXO9, FBXW11, FCHSD2, FHL1, FIS1, FKBP14, FKBP3, FLNA, FLNC, FLOT2, FN1, FNDC3B, FNIP1, FSD1L, FSTL1,
FTSJ3, FZD7, G3BP1, GABPB2, GABRB3, GBF1, GDAP1, GDI1, GFOD2, GIGYF2, GNAI2, GNL1, GOLGA2, GOLGA4, GOLGB1, GON4L, GPM6A, GRIK3, GRIN2B, GSK3A, GTPBP10, HAX1, HDLBP, HIF1A, HIGD1A,
HIPK1, HIPK2, HIPK3, HMGA1, HMGXB3, HNRNPC, HNRNPUL2, HNRNPUL2-BSCL2, HSPA4, HUWE1, IARS1, IDH3G, IFIH1, IGF1R, ILF2, IPO5, ITPR3, ITPRID2, JADE1, JAG1, JAK1, KAT2A, KAT7, KCNQ3, KDM1B,
KDM2A, KDM6B, KIAA0232, KIAA0319L, KIF1B, KIF3A, KIZ, KLF3, KLF6, KLHL2, KLHL5, KMT2A, LAMC1, LEMD3, LMAN1, LMNA, LRIG3, LRP1, LRP6, LRRC8A, LTBP1, LTN1, LUZP1, LY75, LY75-CD302,
MACF1, MADD, MAP1B, MAP3K4, MBD4, MBD5, MCM6, MCM7, MDK, MECOM, MED12, MGA, MINK1, MMD, MMP14, MMS19, MMUT, MNAT1, MOAP1, MRPS27, MSH2, MTCH1, MTDH, MTHFS, MTMR2,
MTR, MTSS1, MYBL1, MYC, MYH10, MYH9, MYO5A, NACC2, NCDN, NCKAP1, NCOA4, NCOA6, NDUFS8, NELFE, NET1, NFASC, NIN, NIPAL2, NME1, NOVA2, NPTXR, NR1D2, NRBP1, NRDC, NT5DC1,
NUCB1, NUCKS1, NXPH1, NYAP2, OGDH, OGT, OLFM3, OS9, OSBPL11, OSBPL8, OXSR1, P2RX5-TAX1BP3, PAFAH1B2, PALM2AKAP2, PANX1, PAPOLG, PCDH9, PCGF5, PCLO, PDE8A, PDK2, PDLIM1, PDLIM5, PFKFB3, PGM3,
PHC3, PHF2, PIK3C2B, PIM1, PKP4, PLAT, PLEC, PLEKHA2, PLOD1, PLXNA2, PNN, PPM1E, PPM1G, PPP1R21, PPP1R3F, PPP2R2A, PPP2R5D, PPP4R4, PPP6R2, PPP6R3, PRAG1, PRC1, PRDM15, PRDX2, PREB,
PREX1, PRICKLE4, PRKACA, PRKAR1A, PRKCA, PRKDC, PRMT2IP, PRMT9, PRPF19, PRPF8, PRRC2A, PRSS12, PRUNE2, PSMD13, PSMD14, PSMD2, PTGES3L-AARSD1, PTPN12, PTPN18, PTPN23, PTPN3, PTPRG, PTPRK, PXN, RAB21,
RAB22A, RAB8A, RABGAP1L, RALBP1, RAPGEF4, RAPGEF5, RASAL2, RBBP7, RBFOX3, RBM22, RC3H2, RCOR3, RFX4, RLIM, RNF10, RNF11, RNF126, RNF181, RNF20, RNF213, RNF8, RPL13A, RPL34, RSF1, RTN4IP1,
RUSC2, S100A1, S100A6, SARS1, SCAF4, SCAMP1, SDF4, SEC23A, SEC23B, SEC24C, SECISBP2L, SEL1L, SEMA6A, SENP3, SENP3-EIF4A1, SETDB1, SETX, SEZ6L2, SF3B2, SH3GL2, SHANK2, SHCBP1, SHISA4, SHLD3, SKIL,
SLAIN2, SLC12A6, SLC25A11, SLC25A38, SLC35F6, SLC41A1, SLC45A4, SLC66A1, SLC8A1, SLC9D1, SLK, SMARCA4, SMARCA5, SMARCAD1, SMC1A, SMNDC1, SMU1, SNX18, SNX2, SORCS3, SOS1, SOX9, SPAG9, SPATA13, SPECC1L,
SPECC1L-ADORA2A, SPOCK3, SPTAN1, SPTBN1, SPTBN2, SREK1, SRP54, SRPK2, SSR2, ST20-MTHFS, STAG1, STAT3, STX16, STX16-NPEPL1, STX6, SUPT20H, SUPT6H, SUSD3, SYNE1, SYNE3, TAF5L, TANK, TARS2, TBC1D17, TBCA,
TBL1XR1, TBX2, TERF2IP, TFDP1, TFG, TGFBR1, TGFBRAP1, TGM2, THADA, TKFC, TLCD4, TLN1, TM4SF19-DYNLT2B, TMED3, TMEM165, TMEM59L, TMF1, TNPO3, TNR, TOM1L2, TOMM20, TOX2, TP53BP2, TRAF2, TRIM27,
TRIO, TRIP10, TRIP12, TRNT1, TRPC4AP, TSC1, TSGA10, TSNAX-DISC1, TTC3, TTLL4, TUBA1A, TXNDC15, TXNDC5, UBA1, UCKL1, USP25, USP51, UVRAG, VKORC1L1, VPS13D, VPS16, VPS35, VPS53, WASF2, WDR43,
WNK2, XRCC5, YWHAG, ZBED1, ZEB2, ZER1, ZFAND6, ZFHX3, ZMIZ1, ZNF367, ZNF451, ZNF462, ZNF598, ZNF608, ZNF629, ZNF827, ZNFX1, ZRANB2

Targets supported by HITS-CLIP, PAR-CLIP (11):
SMC4, TPX2, RPS6KC1, HNRNPA2B1, SUPT5H, TSPYL1, HSP90AB1, PCDH19, REV3L, CHD4, SON

Targets supported by PAR-CLIP (120):
- HERPUD1 (homocysteine inducible ER protein with ubiquitin like domain 1)
- RAE1 (ribonucleic acid export 1)
- RNF4 (ring finger protein 4)
- ZNF549 (zinc finger protein 549)
- RPL38 (ribosomal protein L38)
- EEF1A1 (eukaryotic translation elongation factor 1 alpha 1)
- YWHAH (tyrosine 3-monooxygenase/tryptophan 5-monooxygenase activation protein eta)
- NARS1 (asparaginyl-tRNA synthetase 1)
- TET3 (tet methylcytosine dioxygenase 3)
- CEP97 (centrosomal protein 97)
- POLR2F (RNA polymerase II, I and III subunit F)
- PARP1 (poly(ADP-ribose) polymerase 1)
- GSPT2 (G1 to S phase transition 2)
- SAMD4B (sterile alpha motif domain containing 4B)
- RBAK (RB associated KRAB zinc finger)
- NRXN3 (neurexin 3)
- TM9SF2 (transmembrane 9 superfamily member 2)
- KLHL7 (kelch like family member 7)
- GOLGA8B (golgin A8 family member B)
- PKM (pyruvate kinase M1/2)
- GSE1 (Gse1 coiled-coil protein)
- YIPF6 (Yip1 domain family member 6)
- PMAIP1 (phorbol-12-myristate-13-acetate-induced protein 1)
- H2AC16 (H2A clustered histone 16)
- UBE2I (ubiquitin conjugating enzyme E2 I)
- ANAPC16 (anaphase promoting complex subunit 16)
- ENTR1 (endosome associated trafficking regulator 1)
- MASTL (microtubule associated serine/threonine kinase like)
- DNHD1 (dynein heavy chain domain 1)
- TAB2 (TGF-beta activated kinase 1 (MAP3K7) binding protein 2)
- SESN3 (sestrin 3)
- RPS6 (ribosomal protein S6)
- CCNT2 (cyclin T2)
- CAB39 (calcium binding protein 39)
- KDM4A (lysine demethylase 4A)
- EPS8 (EGFR pathway substrate 8, signaling adaptor)
- CDC27 (cell division cycle 27)
- YOD1 (YOD1 deubiquitinase)
- RIC8B (RIC8 guanine nucleotide exchange factor B)
- HNRNPCL2 (heterogeneous nuclear ribonucleoprotein C like 2)
- NCOA2 (nuclear receptor coactivator 2)
- TNRC6A (trinucleotide repeat containing adaptor 6A)
- GLTP (glycolipid transfer protein)
- ZBTB39 (zinc finger and BTB domain containing 39)
- PPTC7 (protein phosphatase targeting COQ7)
- CBX5 (chromobox 5)
- LATS1 (large tumor suppressor kinase 1)
- SIAH1 (siah E3 ubiquitin protein ligase 1)
- CDV3 (CDV3 homolog)
- NACA (nascent polypeptide associated complex subunit alpha)
- PSMD3 (proteasome 26S subunit, non-ATPase 3)
- ABL2 (ABL proto-oncogene 2, non-receptor tyrosine kinase)
- TMED2 (transmembrane p24 trafficking protein 2)
- SUPT7L (SPT7 like, STAGA complex subunit gamma)
- PRPF39 (pre-mRNA processing factor 39)
- ING2 (inhibitor of growth family member 2)
- PDCD4 (programmed cell death 4)
- ARL6IP1 (ARL6 interacting reticulophagy regulator 1)
- RPS5 (ribosomal protein S5)
- RPL28 (ribosomal protein L28)
- HOXB2 (homeobox B2)
- UBN1 (ubinuclein 1)
- LMAN2L (lectin, mannose binding 2 like)
- VCPIP1 (valosin containing protein interacting protein 1)
- NUFIP2 (nuclear FMR1 interacting protein 2)
- PNRC1 (proline rich nuclear receptor coactivator 1)
- NME1-NME2 (NME1-NME2 readthrough)
- HDAC2 (histone deacetylase 2)
- WDR26 (WD repeat domain 26)
- ZNF207 (zinc finger protein 207)
- RMND5A (required for meiotic nuclear division 5 homolog A)
- NUP42 (nucleoporin 42)
- EIF4A2 (eukaryotic translation initiation factor 4A2)
- RPL22 (ribosomal protein L22)
- ECT2 (epithelial cell transforming 2)
- GNB1 (G protein subunit beta 1)
- TUFM (Tu translation elongation factor, mitochondrial)
- TRIM63 (tripartite motif containing 63)
- EIF3E (eukaryotic translation initiation factor 3 subunit E)
- SSR1 (signal sequence receptor subunit 1)
- DMTF1 (cyclin D binding myb like transcription factor 1)
- HGS (hepatocyte growth factor-regulated tyrosine kinase substrate)
- ZNF770 (zinc finger protein 770)
- TRIB3 (tribbles pseudokinase 3)
- EIF2AK2 (eukaryotic translation initiation factor 2 alpha kinase 2)
- KTN1 (kinectin 1)
- ERCC3 (ERCC excision repair 3, TFIIH core complex helicase subunit)
- RPS21 (ribosomal protein S21)
- RXRB (retinoid X receptor beta)
- HNRNPUL1 (heterogeneous nuclear ribonucleoprotein U like 1)
- SBF2 (SET binding factor 2)
- PHF12 (PHD finger protein 12)
- KPNA2 (karyopherin subunit alpha 2)
- RAPGEF6 (Rap guanine nucleotide exchange factor 6)
- ACTB (actin beta)
- SF3B4 (splicing factor 3b subunit 4)
- U2AF1 (U2 small nuclear RNA auxiliary factor 1)
- RNF111 (ring finger protein 111)
- LMO4 (LIM domain only 4)
- CSMD3 (CUB and Sushi multiple domains 3)
- CCNT1 (cyclin T1)
- CD47 (CD47 molecule)
- KLHL9 (kelch like family member 9)
- HNRNPH3 (heterogeneous nuclear ribonucleoprotein H3)
- MYH1 (myosin heavy chain 1)
- CEP295 (centrosomal protein 295)
- ARHGEF19 (Rho guanine nucleotide exchange factor 19)
- MAPRE2 (microtubule associated protein RP/EB family member 2)
- PGAM1 (phosphoglycerate mutase 1)
- RPRD2 (regulation of nuclear pre-mRNA domain containing 2)
- UNC13B (unc-13 homolog B)
- GORAB (golgin, RAB6 interacting)
- POGK (pogo transposable element derived with KRAB domain)
- OGA (O-GlcNAcase)
- CDK1 (cyclin dependent kinase 1)
- TRIM32 (tripartite motif containing 32)
- ACIN1 (apoptotic chromatin condensation inducer 1)
- ATXN1L (ataxin 1 like)
- POTEI (POTE ankyrin domain family member I)
- COPS6 (COP9 signalosome subunit 6)

Targets supported by qCLASH (1):
NUDCD3
